Disease: retinitis pigmentosa 2
Species: Xenopus tropicalis
Database: Alliance of Genome Resources disease annotations
Description: A retinitis pigmentosa that has material basis in mutation in the RP2 gene on chromosome Xp11.3.
Identifier: DOID:0110415
Synonyms: RP2; RP2-RELATED CONDITION; RP2-RELATED DISORDERS
Parent terms: is a X-linked monogenic disease; is a retinitis pigmentosa
Evidence codes: IEA electronic annotation

Associated genes (2):
- arl3 (ARF like GTPase 3): implicated via orthology, IEA based on Arl3 (Mmu)
- rp2 (RP2, ARL3 GTPase activating protein): implicated via orthology, IEA based on RP2 (Hsa), Rp2 (Mmu), rp2 (Dre)
